Organism: Candida tropicalis MYA-3404
Source: Gene Ontology annotations
Aspect: biological process
Evidence codes: IEA electronic annotation

Genes annotated directly (1):
- PRA1 (Pra1p): acts upstream of or within, IEA

GO term: symbiont-mediated suppression of host T-cell mediated immune response
A process by which a symbiont interferes with, inhibits or disrupts the normal execution of the T-cell mediated immune response of the host organism. The host is defined as the larger of the organisms involved in a symbiotic interaction.
Identifier: GO:0052085
Synonyms: down regulation by symbiont of host T-cell mediated immune response; down-regulation by symbiont of host T-cell mediated immune response; downregulation by symbiont of host T-cell mediated immune response; negative regulation by symbiont of host T-cell mediated immune response; suppression by symbiont of host T-cell mediated immune response; suppression of host T-cell mediated immune response
Parent terms: is a symbiont-mediated suppression of host adaptive immune response; is a symbiont-mediated perturbation of host T-cell mediated immune response
